Organism: Mus musculus
Source: Gene Ontology annotations
Aspect: biological process
Evidence codes: IDA direct assay

Genes annotated directly (3):
- Myc (Myc proto-oncogene, bHLH transcription factor): involved in, IDA PMID:31005419
- Taf5l (TATA-box binding protein associated factor 5 like): involved in, IDA PMID:31005419
- Taf6l (TATA-box binding protein associated factor 6 like): involved in, IDA PMID:31005419

Further genes annotated to more specific terms (3):
Trp63, Lbh, Bmp7

GO term: regulation of somatic stem cell population maintenance
Any process that modulates the frequency, rate or extent of somatic stem cell population maintenance.
Identifier: GO:1904672
Parent terms: is a regulation of stem cell population maintenance
Regulates: regulates somatic stem cell population maintenance
Child terms with annotated genes: negative regulation of somatic stem cell population maintenance (1); positive regulation of somatic stem cell population maintenance (2)
